basic amino acid transmembrane transport
Saccharomyces cerevisiae S288C, Gene Ontology annotations

The directed movement of basic amino acids from one side of a membrane to the other.

Identifier: GO:1990822
Parent terms: is a amino acid transmembrane transport; is a basic amino acid transport
Child terms with annotated genes: basic amino acid transmembrane export from vacuole (4); basic amino acid transmembrane import into vacuole (5); L-arginine transmembrane transport (7)
Aspect: biological process
Evidence codes: IEA electronic annotation

Genes annotated directly: involved in, IEA (6):
VBA1, LYP1, VBA4, VBA2, VBA3, ALP1

Further genes annotated to more specific terms (12):
- AVT1 (Avt1p)
- AVT5 (amino acid transporter)
- AVT6 (aspartate/glutamate transporter)
- AVT7 (Avt7p)
- CAN1 (arginine permease CAN1)
- ILT1 (Ilt1p)
- RTC2 (cationic amino acid transporter)
- VBA5 (basic amino acid transporter)
- VSB1 (Vsb1p)
- YHC3 (amino acid transporter YHC3)
- YPQ1 (cationic amino acid transporter)
- YPQ2 (Ypq2p)
